# positive regulation of gastrulation

Organism: Macaca mulatta
Source: Gene Ontology annotations
Aspect: biological process
Evidence codes: IEA electronic annotation

Any process that activates or increases the frequency, rate or extent of gastrulation.

Genes annotated directly (3):
- LHX1 (LIM homeobox 1): involved in, IEA
- OSR1 (odd-skipped related transcription factor 1): involved in, IEA
- TENM4 (teneurin transmembrane protein 4): involved in, IEA

Identifier: GO:2000543
Parent terms: is a regulation of gastrulation; is a positive regulation of embryonic development
Regulates: positively regulates gastrulation
